# protein methylesterase activity

Organism: Bos taurus
Source: Gene Ontology annotations
Aspect: molecular function
Evidence codes: IBA biological aspect of ancestor; IEA electronic annotation; ISS sequence or structural similarity

Catalysis of the reaction: protein amino acid methyl ester + H2O = protein amino acid + methanol.

Genes annotated directly (1):
- PPME1 (protein phosphatase methylesterase 1): enables, IEA; ISS; IBA

Identifier: GO:0051723
Synonyms: protein carboxylic ester hydrolase activity
Parent terms: is a carboxylic ester hydrolase activity; is a catalytic activity, acting on a protein
